Compound: Cimetidine hydrochloride
Species: Homo sapiens
Database: DSigDB
Evidence: approved drug, PubChem bioassay activity

Targets (1):
- HRH2 (histamine receptor H2)
